GO term: auxin conjugate metabolic process
Species: Arabidopsis thaliana
Database: Gene Ontology annotations
Description: The chemical reactions and pathways involving auxin conjugates, a bound form of auxin.
Identifier: GO:0010249
Synonyms: auxin conjugate metabolism
Parent terms: is a auxin metabolic process
Aspect: biological process
Evidence codes: IDA direct assay; IMP mutant phenotype

Genes annotated directly (2):
- ILR2 (iaa-leucine resistant 2): acts upstream of or within, IMP PMID:12904214
- AT5G13370 (Auxin-responsive GH3 family protein): acts upstream of or within, IDA PMID:29462792; IMP PMID:29462792
